Organism: Homo sapiens
Source: miEAA, GO Annotations indirect mature

microRNAs (58):
- hsa-let-7a-5p
- hsa-let-7b-5p
- hsa-let-7c-5p
- hsa-let-7d-5p
- hsa-let-7e-5p
- hsa-let-7f-5p
- hsa-let-7g-5p
- hsa-let-7i-5p
- hsa-miR-1-3p
- hsa-miR-124-3p
- hsa-miR-125a-5p
- hsa-miR-1279
- hsa-miR-1294
- hsa-miR-1298-5p
- hsa-miR-130a-3p
- hsa-miR-130b-3p
- hsa-miR-155-5p
- hsa-miR-199a-5p
- hsa-miR-19a-5p
- hsa-miR-19b-1-5p
- hsa-miR-19b-2-5p
- hsa-miR-202-3p
- hsa-miR-301a-3p
- hsa-miR-301b-3p
- hsa-miR-33a-5p
- hsa-miR-33b-5p
- hsa-miR-3529-5p
- hsa-miR-3666
- hsa-miR-3680-3p
- hsa-miR-379-5p
- hsa-miR-3927-3p
- hsa-miR-4295
- hsa-miR-4328
- hsa-miR-433-3p
- hsa-miR-4458
- hsa-miR-4500
- hsa-miR-450b-5p
- hsa-miR-454-3p
- hsa-miR-4710
- hsa-miR-4727-5p
- hsa-miR-4769-3p
- hsa-miR-5001-3p
- hsa-miR-507
- hsa-miR-520d-5p
- hsa-miR-524-5p
- hsa-miR-557
- hsa-miR-6074
- hsa-miR-648
- hsa-miR-664a-3p
- hsa-miR-670-3p
- hsa-miR-6738-3p
- hsa-miR-6800-5p
- hsa-miR-6817-5p
- hsa-miR-6831-5p
- hsa-miR-7154-5p
- hsa-miR-759
- hsa-miR-8060
- hsa-miR-98-5p

microRNA set: endothelin A receptor binding (GO:0031707)
